response to muscle activity
Danio rerio, ZFIN single-gene phenotypes, by affected structure or process

Any process that results in a change in state or activity of a cell or an organism (in terms of movement, secretion, enzyme production, gene expression, etc.) as a result of a muscle activity stimulus.

Identifier: GO:0014850
Parent terms: is a response to activity
Aspect: biological process

Genes whose perturbation gives this phenotype (1):
- pkd2l1 (polycystic kidney disease 2-like 1): (decreased process quality) pkd2l1<icm02/icm02> ZDB-PUB-160805-7
